CaMKIV (calcium/calmodulin dependent protein kinase IV)
Homo sapiens, KEA3, NetworKIN library

Content: substrates predicted by NetworKIN

Predicted substrates (270):
ADCY1, ADCY8, ADD2, ADD3, AKT1, ALK, APC, AR, ARID4A, ATF2, ATF4, AURKA, BAD, BASP1, BLNK, BNIP3L, BRAF, BRCA1, BTK, CABIN1, CACNA1G, CALD1, CAMK2B, CAMK2D, CAMK4,
CAMKK2, CAST, CBL, CCND1, CDC25B, CDC25C, CDH1, CDH17, CEBPB, CIITA, CIRSR, CITED1, CLASP1, CPT1A, CREB1, CREBBP, CRTC2, CRTC3, CSNK1E, CSNK2A1, CTBP1, CTNNA1, CTNNB1, CTNND1, DDIT3,
DMD, DNM2, DUSP1, DVL2, DYRK1A, EEF2K, EGFR, EGR1, EIF2AK3, ELK1, EP300, EPHA2, ERBB2, ESR1, FLT1, FOS, FOSL1, FOXO1, FOXO3, FOXO4, FRAT1, FRS2, FYN, GAPDH, GATA4,
GLI1, GNAI2, GRIN2A, GRIN2B, GRIN2C, GRIN2D, GRK2, GRM5, GRM7, GSK3A, GTF2F1, GTF2I, HDAC1, HDAC4, HDAC7, HNF4A, HSBP1, HSPA4, HTT, IMPA1, INPP1, INPPL1, INSR, IQGAP1, IQGAP2,
IRF3, ITGB4, ITK, ITPR3, KCNN2, KCNQ2, KHDRBS1, KIF4A, KIT, KRT14, KSR1, LAT2, LCK, LCP2, LEF1, LRP6, LYN, MAP2, MAPK1, MAPK7, MAPKAPK2, MARCKS, MBP, MECOM, MEF2C,
MEF2D, MEN1, MIP, MRTFA, MST1R, MTA2, MTOR, MYBL2, MYC, MYF6, MYLK, MYOCD, MYOD1, NAA15, NCOA2, NCOA3, NCOR1, NCOR2, NFATC2, NFATC3, NKX2-5, NKX3-1, NOS1, NOS3, NOTCH1,
NOTCH2, NR2C1, NR4A2, NUCLEOLIN, NUMB, PARP4, PCK1, PCNT, PDGFRA, PDGFRB, PENK, PHKA1, PHKA2, PHKB, PHKG1, PHKG2, PI4KB, PIK3C3, PIK3CD, PIK3R1, PIK3R2, PIP5K1B, PLAU, PLCB2, PLCB3,
PLCD3, PML, PPARA, PPARG, PPM1A, PRKAA2, PRKACA, PRKAR2A, PRKCA, PRKCD, PRKCE, PRKCG, PSEN1, PSRC1, PTEN, PTH1R, PURB, PXN, RAF1, RANBP2, RANGAP1, RAP1B, RAPGEF6, RB1, RCAN1,
RELA, RGN, ROCK1, ROCK2, RPS6KA3, RPS6KA4, RPS6KA5, RPS6KA6, RPTOR, RRAD, RUNX2, RYR1, RYR2, SETD2, SGSM3, SIK2, SIN3A, SIRT1, SKA3, SLC2A4, SLC9A1, SMAD3, SNIP1, SOS1, SOX2,
SOX5, SOX9, SP1, SRC, SRF, SRFBP1, SSRP1, STAT3, STAT5A, STAT5B, SYK, SYN1, TAGLN, TAL1, TBC1D4, TBL1X, TBL1XR1, TCF7L2, TEAD1, TEC, TERF2IP, TERT, TGS1, TJP1, TNIK,
TNP2, TP53, TPH1, TRPC6, TRPV1, TSC1, TSC2, TSSK4, TUBGCP3, VAV3, VCL, VDR, XPO1, YES1, YWHAB, YWHAH, YWHAQ, YWHAZ, YY1, ZNF217
